Doramapimod
Homo sapiens, DSigDB

Evidence: PubChem bioassay activity

Targets (9):
- AHR (aryl hydrocarbon receptor): Potency 14.9601 uM; AhR Potency (uM) 22.8175 uM
- DDR1 (discoidin domain receptor tyrosine kinase 1): 1.9 uM
- ESR1 (estrogen receptor 1): Potency 13.4481 uM; Ratio Potency (uM) 17.9333 uM
- MAPK14 (mitogen-activated protein kinase 14): 0.37 uM
- MAPK9 (mitogen-activated protein kinase 9): 7.3 uM
- NR1H4 (nuclear receptor subfamily 1 group H member 4): Potency 16.7842 uM
- PPARG (peroxisome proliferator activated receptor gamma)
- TIE1 (tyrosine kinase with immunoglobulin like and EGF like domains 1): 8.3 uM
- YES1 (YES proto-oncogene 1, Src family tyrosine kinase): Potency 21.7676 uM
